# PMC5504824-12918 2017 442 MOESM2 ESM.xls-ELP complex-Elp4 Elp5 NR5A1

Organism: Homo sapiens
Source: Enrichr library Rummagene transcription factors
Set type: gene sets mined from supplementary tables of open-access papers
Resource: https://rummagene.com/

Genes (10):
- ELP6 (elongator acetyltransferase complex subunit 6)
- XPO1 (exportin 1)
- ELP3 (elongator acetyltransferase complex subunit 3)
- ENG (endoglin)
- ELP1 (elongator acetyltransferase complex subunit 1)
- ELP2 (elongator acetyltransferase complex subunit 2)
- KTI12 (KTI12 chromatin associated homolog)
- TRIM21 (tripartite motif containing 21)
- TAF9 (TATA-box binding protein associated factor 9)
- NAB2 (NGFI-A binding protein 2)

Study: PMC5504824
